# LPAR3

Organism: Homo sapiens
Source: miEAA, miRTarBase mature

microRNAs (11):
hsa-miR-1277-5p hsa-miR-190a-3p hsa-miR-329-3p hsa-miR-362-3p hsa-miR-3941 hsa-miR-448 hsa-miR-4643 hsa-miR-4789-5p hsa-miR-5011-5p hsa-miR-603 hsa-miR-8485
